# NEDD8 transferase activity

Organism: Gallus gallus
Source: Gene Ontology annotations
Aspect: molecular function
Evidence codes: IBA biological aspect of ancestor; IEA electronic annotation

Catalysis of the transfer of NEDD8 from one protein to another via the reaction X-NEDD8 + Y = Y-NEDD8 + X, where both X-NEDD8 and Y-NEDD8 are covalent linkages.

Genes annotated directly (5):
- DCUN1D1 (defective in cullin neddylation 1 domain containing 1): enables, IBA
- DCUN1D2 (defective in cullin neddylation 1 domain containing 2): enables, IBA
- UBE2F (ubiquitin conjugating enzyme E2 F (putative)): enables, IBA; IEA
- DCUN1D3 (defective in cullin neddylation 1 domain containing 3): enables, IBA
- DCUN1D5 (defective in cullin neddylation 1 domain containing 5): enables, IBA; IEA

Further genes annotated to more specific terms (3):
- RBX1 (ring-box 1)
- RNF7 (ring finger protein 7)
- MDM2 (MDM2 proto-oncogene)

Identifier: GO:0019788
Parent terms: is a ubiquitin-like protein transferase activity
Child terms with annotated genes: NEDD8 conjugating enzyme activity (1); NEDD8 ligase activity (3)
